Organism: Xenopus laevis
Source: Alliance of Genome Resources disease annotations
Evidence codes: IEA electronic annotation

Associated genes (1):
- fig4.L (FIG4 phosphoinositide 5-phosphatase L homeolog): implicated via orthology, IEA based on FIG4 (Hsa)

Disease: Yunis-Varon syndrome
A syndrome characterized by skeletal defects, including cleidocranial dysplasia and digital anomalies, and severe neurologic involvement with neuronal loss. Enlarged cytoplasmic vacuoles are found in neurons, muscle, and cartilage. It is usually lethal in infancy and has material basis in homozygous or compound heterozygous mutation in the FIG4 gene on chromosome 6q21.
Identifier: DOID:0060589
Synonyms: cleidocranial dysplasia-micrognathia-absent thumbs syndrome; cleidocranial dysplasia with micrognathia, absent thumbs, and distal aphalangia; YVS
Parent terms: is a autosomal recessive disease; is a cleidocranial dysplasia; is a ectodermal dysplasia; is a syndrome; is a Micrognathism; is a Congenital Limb Deformities
